Organism: Homo sapiens
Source: ChEA3 tissue library, all tissues
Content: genes co-expressed with the factor in samples of this tissue

Co-expressed genes (300):
CDC25A, KIF25, ZNF281, XRCC5, TRIM71, SLC16A1, RP11-680L20.1, LIN28A, RCC2, PAICS, SEPHS1, FZD7, HSP90AB1, MEX3C, PHKA1P1, RP3-336K20__B.2, RBBP8, WDHD1, BUB1, NUP153, AC138744.2, BUB1B, PMAIP1, SFPQ, IPO5,
GTF3C4, LARP1P1, RFC3, TAF4B, HSPD1, NUP205, VRTN, PHC1, USP44, TICRR, IGF2BP3, CDCA2, YTHDF2, XPO1, SYNCRIP, EIF3A, TFAM, KPNB1, SP7, SMARCC1, TMPO, SLC7A3, PRPF40A, ARHGAP11A, WWC2,
G3BP1, SPATA31H1, JARID2, RP5-1073F15.1, DHX9, NUFIP2, RAD51AP1, URB2, SINHCAF, NCAPH, PRKDC, PCNA, UBA2, NCAPG, L1TD1, HMGB3, CBX2, LARP1, CHD4, IGF2BP1, KIF20B, KDM1A, HEATR1, NASP, SALL2,
MCM4, KHDRBS1, SPAG5, CHAF1A, MSH2, DDX21, ARID3B, SUPT16H, BRD2, NPM1, DNMT3B, MCM3, CDCA5, RBM12, TERF1, FAM234B, POLR3G, XRCC6, U2SURP, FBXO5, LARP7, NUP58, RFWD3, CCNE1, ILF3,
PODXL, FANCI, CNMD, CDC6, ARL5B, MDN1, ETF1, CEBPZ, USP7, XRN2, PPP1CC, DEPDC1, QSER1, RBM15B, CNOT1, PPAT, ZNF551, LRRN1, PSAT1, ZIC5, PSIP1, USO1, EEF1A1, JADE1, KNOP1,
MGME1, IPO7, PARP1, TGIF2P1, POU5F1, HELLS, PPP1R8, CSE1L, SMC3, KIF4A, HNRNPA1, SEMA6A, MAPK6, CKAP5, CAD, HNRNPU, SON, RBM27, NDC1, URI1, CDCA7L, CCT4, CENPU, NUDT21, PLK4,
HNRNPF, UBR5, AMD1, SMC4, RPL31P47, RP11-95J11.1, SCAF8, PLAGL2, EXO1, ILF2, NSD1, ZFP42, DHFR, NEMP1, TOPBP1, CCNA2, FXR1, SKA3, KDM3B, CENPN, NAA50, POLA1, CRIPTO, STRN, HJURP,
TRIM28, SSRP1, RPLP0, RIF1, RAN, CCNB1, NOLC1, WDR43, NOC3L, KIF14, DHX15, CCT2, CCT6A, RP11-739N20.3, NCAPG2, VRK1, RBPMS2, SERBP1, CYP2S1, LDHB, LIN28B, HNRNPA3, RRP1B, WAPL, MED14,
DESI2, HOMER1, JADE3, TIMELESS, MAD2L1, TMEM97, HASPIN, CDR2, FANCD2, TOP2A, INCENP, KIF2C, C13orf42, EIF4B, MCM7, ECT2, HNRNPA2B1, MASTL, CD24, NUP50, LMNB2, LMNB1, TRIM24, ANAPC1, CHD1,
CCT8, PDCD11, HUWE1, HAUS6, KIF15, STK26, NCAPD2, ARHGAP19, HNRNPD, DTL, AGPAT5, BMS1, LRP6, KDM5B, MCM10, CENPE, MTOR, DCAF4L1, TTK, TEAD2, ABCE1, TCF20, LRPPRC, TENT5B, YES1,
RCOR2, USP9X, GINS1, ZNF689, TPX2, G2E3, RBM15, CHEK1, IARS1, FOXM1, MELK, ORC1, DDIAS, SMC1A, KIF20A, TXLNG, LAPTM4B, EIF3B, ICE1, CDC25C, ZSCAN10, NONO, RRM2, RCC1, NLGN4X,
MTHFD2, ATAD2, EPHA1, CCT5, KIF23, NUCKS1, RANBP2, KPNA2, SUZ12, FAM194C, HNRNPL, HCFC1, BCL9, AEN, TCOF1, UGP2, ZWILCH, NSD2, ASPM, RAD21, PSME4, SRPK1, KIF22, CCT3, IMPDH2

Transcription factor: ADNP2 (ADNP homeobox 2)
